# decreased size of the cranial skeleton

Organism: Xenopus tropicalis
Source: Xenbase phenotype annotations

An abnormal reduction in the size of the cranial skeleton.

Genes whose perturbation gives this phenotype (1):
- ddx3x (DEAD-box helicase 3 X-linked): morpholino injection PMID:33318149

Identifier: XPO:0128397
Synonyms: abnormally small cranial skeleton
